Set: MOLT16 HAEMATOPOIETIC AND LYMPHOID TISSUE
Species: Homo sapiens
Database: Enrichr library Cancer Cell Line Encyclopedia
Set type: genes highly expressed in a cancer cell line relative to other lines
Resource: https://portals.broadinstitute.org/ccle/home

Genes (331):
CTSW, TRANK1, GPR65, LOC100506047, LOC286467, LOC100505576, N4BP2L1, IGHV1-2, MYT1L, SPAM1, GPR61, LOC646576, UBA7, BCL11B, S1PR3, DFFB, DTHD1, PTGDR, SKAP1, GFI1, SLA, USP20, SNRK, GIMAP6, ACSL6,
C20orf203, GIMAP1, LOC729296, IL2RG, PHACTR4, SLC25A53, ITGAL, ZNF473CR, ZNF445, LOC100506387, IL12RB1, IL17RA, TRAF3IP3, CD52, CNR2, USP44, TSPAN32, TTC16, GPR174, STAT4, PRKCQ, LOC439949, OR5P2, APOBEC4, CD3G,
LOC100505908, ZSCAN25, LOC100507525, LOC100507470, PTPN7, NDST3, ARHGAP30, TRAV6, PYHIN1, NTNG2, APOBR, SEC31B, GRAP2, ADA2, SLC18A2, LOC100505536, TRBC2, MVB12B, KRT1, LCK, LOC79015, PLCL1, ARHGAP4, LOC100505878, LINC01148,
KRT72, ARHGAP9, ARMH1, PLXDC1, CPA5, SPNS3, CD226, CSRNP2, TRAT1, TIGD4, CASP2, JAKMIP1, VIPR2, TM6SF1, NFATC3, LINC00528, C3AR1, RHEX, PIK3R5, GLT1D1, HAL, LOC257358, CHCT1, IGHV1-46, C16orf54,
DBIL5P2, C1QTNF9, LOC100652768, SPOCK2, ASB14, CD96, GIMAP7, SUCNR1, HEPACAM, CEP85L, SLC14A2, H4C1, TBC1D10C, RGL4, IL2, NLRC3, PTPRC, APOL3, PLCH1, STARD9, HCG27, BACH2, DOK2, CHRNA9, ITK,
AP5B1, LCP2, SIRPG, LDLRAD4, KLHDC7B, PARVG, ARK2C, CD200R1, GCNT4, SNX20, INPP4A, KLHL3, CD69, BRWD1-AS1, OGN, FAM78A, HCST, SH2D2A, TCF7, JAK3, LOC400456, P2RX1, KRT2, CD3E, MYO1G,
CD28, CASC15, SLAMF6, RETN, ZNF423, RGS18, TVP23C, LST1, ZNF683, LGALS12, CD5, STAC3, TMC8, MAX, DENND1C, TESPA1, PSTPIP1, SCML4, KLRB1, FYB1, FAM209A, PVRIG, LINC00324, DDX17, LOC728606,
SEMA4D, TLR9, CD7, PSD4, SELPLG, HEMGN, ADRB1, ORAI1, SPN, MATK, LOC100130872, UMODL1, NUDT9P1, TNFSF14, LOC100507429, SOAT2, LOC100507111, PCDH10, ST8SIA1, CD8A, LOC144571, RBL2, CUX2, CEACAM21, GRK3,
LAT, KLRD1, ABHD17B, CXorf65, SLC35G3, KRT74, TSPAN7, TRAV12-1, CNOT6L, SCARNA17, SH2D1A, CD2, CD48, LOC100506974, KRT73, ZAP70, HHIP, CMTM2, GRK6, LOC91149, NCR3, NKG7, GZMA, CD247, CLEC4D,
TDRD9, GPR171, DDX4, LIME1, H4C6, LOC390940, CALHM1, SLC4A4, SLC10A7, MIR646HG, LPAR5, GML, UBASH3A, LINC00852, RHOH, LEF1, P2RY10, KCNAB2, PSD2, TRPV3, SYNRG, IFNL1, IL18RAP, ASIC1, PTPRCAP,
DLEU2, LOC100329135, CCDC15, TEDDM1, ACAP1, LAX1, THEMIS, SEPTIN1, KRTAP2-4, RNF166, CRTAM, CARF, S100Z, NCOR1, LINC00427, SLA2, CST7, SIT1, PTPN22, GDF10, PIK3CG, WAS, AGAP2, ADGRF3, PIKFYVE,
CD244, SELL, SMIM24, UTS2, SVOPL, PTGER2, CD3D, LOC100506462, PDE3B, ARSG, LOC100506245, RGS9, SAMD3, CDPF1, MED12L, SLC12A6, CD27, CCDC88B, LOC100507492, ARHGAP25, PRF1, CEBPE, PGGHG, NFE2, TRAV8-1,
ITM2A, ZNF831, AOAH, LOC100130691, IGSF9B, CRISP1, TLK1, CORO1B, LOC100506776, CCDC136, EOMES, SLAMF1, APBA2, PRKCB, CAMK4, LY9, GGA1, TRAC, GVINP1, ZNF493, CD84, CYTH4, LOC100505491, TOGARAM2, ZBTB1,
CD6, GNLY, BIN2, ABTB3, CCR8, RTKN2
